# TG(16:1(9Z)/16:0/20:2n6)

Organism: Homo sapiens
Source: Harmonizome dataset HMDB Metabolites of Enzymes
Set type: metabolite
Association: protein-metabolite associations by manual literature curation
Measurement: association by literature curation

Genes (34):
PNLIPRP2, MOGAT3, APOB, DGAT2, APOA5, PNLIP, SLC27A1, PNPLA3, LIPG, CPT1B, APOE, LPL, P4HB, DGAT1, LIPA, APOC3, LIPE, MTTP, MOGAT1, LIPF, CPT1A, PLB1, CES1, CPT2, CETP,
PNLIPRP1, APOA4, MGLL, CEL, APOA1, MOGAT2, LIPC, CD36, PNPLA4

Link: http://www.hmdb.ca/metabolites/HMDB48466
